Transcription factor: Aff3 (AF4/FMR2 family, member 3) (part 2 of 2)
Species: Mus musculus
Database: TFLink, small- and large-scale evidence

Targets, continued:
Mtpap, Mtr, Mtres1, Mtrex, Mtrf1, Mtss2, Mttp, Mtus1, Mtx1, Mtx3, Mul1, Mus81, Mutyh, Mvb12a, Mvb12b, Mvd, Mvk, Mxd4, Mxi1, Myadm, Myadml2, Mybbp1a, Myc, Mycbp2, Mycbpap,
Myd88, Mydgf, Myef2, Myh10, Myh14, Myh7b, Myh9, Myl12a, Myl12b, Myl6, Myl6b, Myl9, Mylpf, Mymx, Mynn, Myo10, Myo15a, Myo18a, Myo19, Myo1b, Myo1e, Myo1g, Myo5c, Myo6, Myo9a,
Myo9b, Myorg, Mypop, Myrf, Mysm1, Mzf1, Mzt2, N4bp1, N4bp2l2, Naa15, Naa16, Naa25, Naa30, Naa35, Naa38, Naa60, Naa80, Nabp1, Nabp2, Nacc1, Nadk, Nae1, Naf1, Nagk, Naglu,
Nagpa, Nanog, Nap1l5, Napa, Napb, Napepld, Naprt, Narf, Nars1, Nars2, Nasp, Nat10, Nat9, Nav1, Naxd, Nbas, Nbea, Nbeal1, Nbeal2, Nbr1, Ncam1, Ncapd2, Ncapg, Ncaph, Ncaph2,
Ncbp1, Ncbp2, Ncbp2as2, Ncbp3, Ncdn, Nceh1, Nck1, Nck2, Nckap5l, Ncln, Ncoa1, Ncoa2, Ncoa4, Ncoa6, Ncor2, Ncstn, Ndc1, Ndc80, Nde1, Ndel1, Ndor1, Ndrg1, Ndrg3, Ndufa10, Ndufa11,
Ndufa13, Ndufa2, Ndufa3, Ndufa5, Ndufa6, Ndufa7, Ndufa8, Ndufa9, Ndufab1, Ndufaf1, Ndufaf2, Ndufaf3, Ndufaf7, Ndufaf8, Ndufb10, Ndufb11b, Ndufb2, Ndufb3, Ndufb4, Ndufb5, Ndufb6, Ndufb7, Ndufb8, Ndufc1, Ndufc2,
Ndufs1, Ndufs2, Ndufs3, Ndufs4, Ndufs6, Ndufs7, Ndufs8, Ndufv1, Ndufv2, Ndufv3, Necab2, Necap1, Nectin2, Nectin3, Nedd1, Nedd4, Nedd8, Nefl, Nefm, Neil1, Nek1, Nek9, Nelfa, Nelfb, Nelfe,
Nemp1, Nemp2, Neu1, Neurl2, Neurl4, Neurog3, Nf1, Nfasc, Nfatc2ip, Nfatc3, Nfe2l1, Nfe2l2, Nfia, Nfib, Nfkbia, Nfkbib, Nfkbid, Nfkbil1, Nfkbiz, Nfu1, Nfx1, Nfxl1, Nfya, Nfyb, Nfyc,
Ngdn, Nhlrc3, Niban2, Niban3, Nicn1, Nid2, Nif3l1, Nin, Ninl, Nipa2, Nipal1, Nipbl, Nipsnap2, Nisch, Nit1, Nit2, Nkapd1, Nkd2, Nkiras1, Nkiras2, Nkx2-2, Nle1, Nlgn2, Nmbr, Nme1,
Nme6, Nmnat1, Nmt1, Nnat, Nob1, Noc2l, Noc3l, Noc4l, Nog, Nol10, Nol11, Nol3, Nol4, Nol4l, Nol7, Nol9, Nolc1, Nono, Nop10, Nop14, Nop2, Nop53, Nop56, Nop58, Nop9,
Nopchap1, Nos1, Nos1ap, Nosip, Notch4, Npc2, Npcd, Npdc1, Npepl1, Npl, Nploc4, Npm1, Npm3, Nppb, Npr1, Npr3, Nprl2, Nprl3, Nptx1, Nptx2, Npy4r, Nqo1, Nr1d1, Nr1h2, Nr1h3,
Nr2c1, Nr2c2, Nr2f1, Nr2f2, Nr2f6, Nr3c2, Nr4a1, Nr4a3, Nr5a2, Nr6a1, Nrarp, Nras, Nrbf2, Nrdc, Nrde2, Nrep, Nrf1, Nrg2, Nrg3, Nrp2, Nrros, Nrxn2, Nrxn3, Nsa2, Nsd1,
Nsd3, Nsfl1c, Nsl1, Nsmce2, Nsmce3, Nsmce4a, Nsmf, Nsrp1, Nsun2, Nsun4, Nsun6, Nt5c3, Nt5dc3, Nt5m, Ntan1, Ntaq1, Nthl1, Ntmt1, Ntn1, Ntn3, Ntrk2, Ntrk3, Nubp2, Nubpl, Nucb1,
Nucleolin, Nudc, Nudcd3, Nudt1, Nudt13, Nudt16, Nudt19, Nudt21, Nudt3, Nudt5, Nudt6, Nudt9, Nuf2, Nufip1, Nufip2, Numa1, Numbl, Nup133, Nup153, Nup155, Nup188, Nup205, Nup210l, Nup214, Nup35,
Nup42, Nup50, Nup54, Nup58, Nup88, Nus1, Nutf2, Nvl, Nxf1, Nynrin, Oard1, Oat, Obi1, Obsl1, Ocel1, Ociad1, Ocln, Ocm, Odad1, Odad3, Odad4, Odc1, Odf2, Odf2l, Odr4,
Oga, Ogdh, Ogfod1, Ogfrl1, Ogt, Olfm1, Onecut3, Opa1, Opa3, Oplah, Opn1sw, Oprd1, Optn, Or52n4, Or6d13, Orai3, Orc3, Orc4, Orc5, Ormdl2, Ormdl3, Os9, Osbp, Osbpl10, Osbpl11,
Osbpl1a, Osbpl8, Oser1, Osgep, Osgepl1, Osgin2, Osr2, Ost4, Otop1, Otop2, Otub1, Otud1, Otud4, Otud6b, Otud7b, Otulin, Otx1, Ovca2, Ovol2, Oxa1l, Oxnad1, Oxr1, Oxsr1, P2rx2, P2rx4,
P2rx6, P3h1, P4ha1, P4ha2, P4hb, Pa2g4, Pabir1, Pabir2, Pabpc1, Pabpc4, Pacc1, Pacrg, Pacrgl, Pacs2, Pacsin1, Padi3, Padi4, Paf1, Pafah1b1, Pafah1b3, Pafah2, Pagr1a, Pagr1b, Paip2, Paip2b,
Pak1ip1, Pak2, Pak4, Pak6, Pakap, Palb2, Pald1, Palld, Palm3, Pan2, Pank2, Pank3, Pank4, Panx2, Paox, Papola, Papolb, Pard3, Park7, Parn, Parp11, Parp2, Parp4, Parp6, Parp8,
Parvb, Pask, Pate2, Patj, Patz1, Pax2, Pax5, Pax6, Paxip1, Pbk, Pbld1, Pbld2, Pbx1, Pbx2, Pbx4, Pcbp1, Pcbp2, Pcbp4, Pcca, Pcdhga10, Pcdhgc4, Pced1a, Pcf11, Pcgf1, Pcgf6,
Pcid2, Pcif1, Pclo, Pcm1, Pcmt1, Pcna, Pcnp, Pcolce2, Pcsk7, Pctp, Pcx, Pcyox1l, Pcyt1a, Pcyt1b, Pdcd1, Pdcd10, Pdcd2, Pdcd2l, Pdcd5, Pdcd7, Pde10a, Pde4d, Pde4dip, Pde5a, Pde6d,
Pde7a, Pde8a, Pdgfa, Pdgfc, Pdgfra, Pdhb, Pdia3, Pdia5, Pdik1l, Pdk1, Pdlim3, Pdlim5, Pdlim7, Pdp1, Pdpk1, Pdpn, Pdpr, Pds5a, Pds5b, Pdss1, Pdss2, Pdxp, Pea15a, Peak1, Pebp1,
Peds1, Pef1, Peli1, Pelp1, Pemt, Pepd, Per1, Per3, Pet100, Pex11b, Pex12, Pex13, Pex14, Pex16, Pex19, Pex26, Pex3, Pex7, Pfas, Pfdn1, Pfdn2, Pfdn4, Pfdn5, Pfdn6, Pfkfb2,
Pfkm, Pfn1, Pfn2, Pgam1, Pgap1, Pgap2, Pgbd5, Pgd, Pggt1b, Pgls, Pgm2l1, Pgp, Pgpep1, Pgrmc2, Pgs1, Phactr1, Phactr2, Phactr4, Phax, Phb1, Phb2, Phc2, Phc3, Pheta1, Phf12,
Phf13, Phf14, Phf20, Phf21a, Phf21b, Phf23, Phf3, Phf5a, Phf6, Phf7, Phf8, Phip, Phkg2, Phlda1, Phlda2, Phlda3, Phldb1, Phlpp1, Phlpp2, Phyh, Phyhd1, Phykpl, Pi4ka, Pias1, Pias2,
Pias3, Pias4, Picalm, Pick1, Pierce2, Piezo1, Piga, Pigc, Pigk, Pigo, Pigp, Pigq, Pigt, Pigu, Pigv, Pigw, Pigz, Pih1d1, Pih1d2, Pik3c2b, Pik3c3, Pik3ca, Pik3cb, Pik3r2, Pik3r3,
Pikfyve, Pin1, Pinx1, Pip4k2b, Pip4p1, Pip4p2, Pip5k1b, Pip5k1c, Pitpnm1, Pitpnm2, Pitpnm3, Pitrm1, Pitx3, Pkn1, Pkn3, Pknox1, Pkp2, Pkp4, Pla2g10, Pla2g15, Pla2g5, Pla2g6, Plaa, Plaat3, Plag1,
Plagl1, Plagl2, Plbd2, Plcb3, Plcb4, Plcg1, Plch2, Plcxd1, Pld2, Pld6, Plec, Plekha1, Plekha2, Plekha4, Plekha7, Plekhb1, Plekhf2, Plekhg2, Plekhg3, Plekhg4, Plekhg5, Plekhh1, Plekhj1, Plekho2, Plin5,
Plk2, Plk4, Plk5, Pllp, Plod1, Plod2, Plod3, Plpbp, Plpp2, Plpp3, Plppr2, Pltp, Plvap, Plxdc2, Plxnd1, Pm20d2, Pmaip1, Pmepa1, Pmpca, Pmpcb, Pms2, Pmvk, Pnisr, Pnkd, Pnkp,
Pnn, Pnp, Pnpla1, Pnpla3, Pnpla6, Pnpla7, Pnpt1, Pnrc1, Pnrc2, Poc1a, Poc1b, Pofut1, Poglut1, Poglut2, Polb, Poldip2, Poldip3, Pole, Pole3, Pole4, Polg, Polg2, Polk, Polq, Polr1a,
Polr1b, Polr1c, Polr1f, Polr1h, Polr1has, Polr2a, Polr2h, Polr2j, Polr2k, Polr2m, Polr3a, Polr3b, Polr3c, Polr3d, Polr3e, Polr3f, Polr3g, Polr3gl, Polrmt, Pom121, Pomgnt1, Pomp, Pop1, Pop4, Pop7,
Porcn, Pot1a, Pou2f1, Pou3f2, Pou3f3, Pou5f1, Ppa2, Ppan, Ppcdc, Ppcs, Ppdpf, Ppfia1, Pphln1, Ppia, Ppic, Ppid, Ppie, Ppif, Ppig, Ppil1, Ppil2, Ppil3, Ppil4, Ppm1a, Ppm1d,
Ppm1g, Ppm1h, Ppm1n, Ppme1, Ppp1cb, Ppp1cc, Ppp1r10, Ppp1r11, Ppp1r12a, Ppp1r12b, Ppp1r12c, Ppp1r13b, Ppp1r13l, Ppp1r14a, Ppp1r14b, Ppp1r15a, Ppp1r15b, Ppp1r18, Ppp1r1a, Ppp1r1b, Ppp1r2, Ppp1r21, Ppp1r26, Ppp1r35, Ppp1r37,
Ppp1r3c, Ppp1r3d, Ppp1r3e, Ppp1r3f, Ppp1r7, Ppp1r8, Ppp1r9a, Ppp2ca, Ppp2r1a, Ppp2r2a, Ppp2r2d, Ppp2r3c, Ppp2r3d, Ppp2r5a, Ppp2r5b, Ppp3cb, Ppp3r1, Ppp4c, Ppp4r1, Ppp4r2, Ppp4r3a, Ppp4r3b, Ppp5c, Ppp6c, Ppp6r3,
Pprc1, Ppt1, Ppwd1, Pradc1, Praf2, Prcc, Prcp, Prdm10, Prdm11, Prdm12, Prdm14, Prdm15, Prdm16, Prdm2, Prdm4, Prdm6, Prdx1, Prdx3, Prdx5, Prdx6, Preb, Prelid1, Prelid2, Prelid3a, Prelid3b,
Prep, Prepl, Prickle1, Prim1, Primpol, Prkaa1, Prkaa2, Prkab1, Prkab2, Prkaca, Prkar1a, Prkar1b, Prkcb, Prkci, Prkcsh, Prkcz, Prkd1, Prkdc, Prkn, Prkrip1, Prmt5, Prmt6, Prmt7, Prmt9, Prob1,
Proca1, Prodh, Prorp, Prorsd1, Pros1, Proser1, Prpf19, Prpf31, Prpf38b, Prpf4, Prpf40a, Prpf6, Prps2, Prpsap1, Prpsap2, Prr11, Prr12, Prr14, Prr14l, Prr19, Prr23a2, Prr3, Prrc1, Prrc2a, Prrc2b,
Prrc2c, Prrg2, Prrt1b, Prss36, Prss38, Prss50, Prtg, Prx, Psap, Psen1, Psenen, Psg18, Psip1, Pskh1, Psma1, Psma2, Psma4, Psma6, Psmb1, Psmb2, Psmb3, Psmb5, Psmb6, Psmb7, Psmc3,
Psmc4, Psmc5, Psmc6, Psmd1, Psmd11, Psmd12, Psmd2, Psmd3, Psmd4, Psmd5, Psmd7, Psmd8, Psme3, Psme3ip1, Psmf1, Psmg1, Psmg2, Psmg3, Pspc1, Psph, Pstk, Pstpip1, Ptbp1, Ptbp3, Ptcd1,
Ptcd2, Ptcd3, Ptch1, Ptch2, Ptdss2, Pten, Ptf1a, Ptges2, Ptges3, Ptgr2, Pth1r, Ptk2b, Ptk7, Ptma, Ptov1, Ptp4a1, Ptp4a2, Ptp4a3, Ptpa, Ptpdc1, Ptpn11, Ptpn12, Ptpn2, Ptpn23, Ptpn3,
Ptpn4, Ptpn6, Ptpn9, Ptprg, Ptpru, Ptprz1, Ptrh1, Ptrhd1, Pttg1ip, Puf60, Pum1, Pum2, Pum3, Pura, Purb, Purg, Pus10, Pus3, Pus7, Pvr, Pwp1, Pwp2, Pwwp2a, Pwwp2b, Pxdc1,
Pxdn, Pxk, Pxmp2, Pxylp1, Pycr1, Pygo2, Pym1, Qpctl, Qrich1, Qrsl1, Qser1, Qtrt1, Qtrt2, R3hcc1l, R3hdm1, R3hdm2, Rab10, Rab11a, Rab11fip1, Rab11fip3, Rab11fip4, Rab11fip5, Rab13, Rab14, Rab15,
Rab18, Rab1a, Rab1b, Rab21, Rab22a, Rab23, Rab24, Rab25, Rab28, Rab29, Rab2b, Rab30, Rab34, Rab37, Rab3c, Rab3gap1, Rab3gap2, Rab3ip, Rab42, Rab5a, Rab5c, Rab5if, Rab6a, Rab7, Rab8a,
Rab8b, Rabac1, Rabgap1, Rabgap1l, Rabgef1, Rabggta, Rabggtb, Rabl2, Rabl6, Rac1, Rac3, Racgap1, Rack1, Rad1, Rad17, Rad18, Rad21, Rad23a, Rad23b, Rad51, Rad51ap2, Rad51c, Rad54l, Rad54l2, Rad9b,
Rae1, Raf1, Rai1, Rala, Ralbp1, Ralgapa1, Ralgapa2, Ralgapb, Ralgds, Ralgps2, Raly, Ramac, Ramacl, Ranbp1, Ranbp10, Ranbp17, Ranbp2, Ranbp3, Ranbp6, Rangap1, Rangrf, Rap1gap, Rap1gap2, Rap1gds1, Rap2a,
Rapgef1, Rapgef3, Rapgef6, Raph1, Rara, Rarg, Rars2, Rasa1, Rasal1, Rasd1, Rasd2, Rasgef1a, Rasgef1c, Rasgrf1, Rasgrp2, Rasgrp4, Rasl2-9, Rassf1, Rassf4, Rassf5, Rassf7, Raver1, Rbak, Rbbp4, Rbbp5,
Rbbp6, Rbbp7, Rbbp8nl, Rbbp9, Rbck1, Rbks, Rbl2, Rbm12, Rbm14, Rbm15, Rbm17, Rbm18, Rbm19, Rbm22, Rbm25, Rbm26, Rbm3, Rbm33, Rbm34, Rbm38, Rbm39, Rbm42, Rbm47, Rbm4b, Rbm5,
Rbm6, Rbm7, Rbm8a, Rbms1, Rbmxl1, Rbmxl2, Rbpj, Rbpms2, Rbsn, Rcan1, Rcbtb1, Rcc1, Rcc1l, Rcc2, Rccd1, Rce1, Rchy1, Rcn1, Rcn3, Rcor1, Rcor2, Rcsd1, Rcvrn, Rdh10, Rdh11,
Rdh12, Rdh13, Rdh14, Rdh5, Rdm1, Reck, Recql4, Recql5, Relb, Rell2, Repin1, Reps1, Rer1, Rere, Rest, Retreg2, Retreg3, Retsat, Rex1bd, Rexo1, Rexo2, Rexo4, Rexo5, Rfc1, Rfc2,
Rfc4, Rfk, Rfng, Rft1, Rfx1, Rfx2, Rfx3, Rfx4, Rfx6, Rfxank, Rgcc, Rgma, Rgs12, Rgs20, Rgs3, Rgs7, Rgs9bp, Rhbdd1, Rhbdd2, Rhbdd3, Rhbdf1, Rhbdl3, Rheb, Rhoa, Rhob,
Rhobtb3, Rhoc, Rhog, Rhot1, Rhot2, Rhou, Rhpn2, Ric8b, Rictor, Rida, Rif1, Rigi, Rimbp2, Rims2, Rin1, Ring1, Riok2, Riox1, Ripk1, Ripk4, Rita1, Rlf, Rlim, Rmdn3, Rmi1,
Rmnd1, Rmnd5a, Rnase4, Rnaseh2a, Rnaseh2c, Rnd2, Rnd3, Rnf10, Rnf11, Rnf113a2, Rnf114, Rnf115, Rnf121, Rnf125, Rnf126, Rnf135, Rnf138, Rnf14, Rnf141, Rnf145, Rnf157, Rnf166, Rnf167, Rnf168, Rnf169,
Rnf17, Rnf182, Rnf187, Rnf19b, Rnf207, Rnf214, Rnf216, Rnf220, Rnf225, Rnf227, Rnf24, Rnf26, Rnf32, Rnf34, Rnf39, Rnf4, Rnf40, Rnf44, Rnf5, Rnf6, Rnf7, Rnf7l, Rnh1, Rnmt, Rnpc3,
Rnps1, Ro60, Rock2, Ropn1l, Ror1, Rora, Rpa1, Rpa3, Rpain, Rpap1, Rpe, Rpf1, Rpf2, Rpgrip1l, Rpia, Rpl10, Rpl10a, Rpl11, Rpl12, Rpl13, Rpl13a, Rpl14, Rpl15, Rpl18, Rpl18a,
Rpl19, Rpl21, Rpl22, Rpl22l1, Rpl23, Rpl23a, Rpl24, Rpl26, Rpl27, Rpl27a, Rpl28, Rpl29, Rpl3, Rpl30, Rpl32, Rpl34, Rpl35a, Rpl36, Rpl36a, Rpl37, Rpl39, Rpl39l, Rpl4, Rpl41, Rpl5,
Rpl6, Rpl7, Rpl7a, Rpl7l1, Rpl8, Rpl9, Rplp0, Rplp1, Rplp2, Rpn2, Rpp14, Rpp21, Rpp30, Rprd1b, Rprd2, Rps10, Rps11, Rps12, Rps13, Rps14, Rps15, Rps15a, Rps16, Rps18, Rps19,
Rps19bp1, Rps2, Rps20, Rps21, Rps23, Rps23rg1, Rps24, Rps26, Rps27, Rps27a, Rps27l, Rps28, Rps29, Rps3, Rps3a1, Rps6, Rps6ka1, Rps6kb1, Rps6kb2, Rps7, Rps8, Rps9, Rpsa, Rptor, Rpusd2,
Rpusd4, Rragc, Rragd, Rras2, Rreb1, Rrm1, Rrm2, Rrn3, Rrp1, Rrp15, Rrp1b, Rrp8, Rrs1, Rsad1, Rsbn1, Rsbn1l, Rsf1, Rsl1d1, Rsl24d1, Rsph10b, Rsph4a, Rsph6a, Rspo4, Rspry1, Rsrc1,
Rsrc2, Rsrp1, Rsu1, Rtca, Rtcb, Rtel1, Rtkn2, Rtn4, Rtn4ip1, Rtraf, Rttn, Rubcn, Rufy1, Rufy2, Rufy3, Rundc3a, Runx1t1, Runx2, Runx3, Rusc2, Rwdd1, Rwdd2b, Rwdd4a, Rxrb, S100a6,
S100pbp, S1pr2, Saal1, Sack1d, Sack1e, Sack1h, Sacm1l, Sacs, Safb, Safb2, Sall2, Sall3, Sall4, Samd1, Samd12, Samd13, Samm50, Sap25, Sap30, Sap30bp, Sap30l, Sar1a, Sar1b, Saraf, Sars2,
Sart1, Sart3, Sash1, Sass6, Sat2, Satb1, Satb2, Sav1, Saysd1, Sbds, Sbf1, Sbf2, Sbk1, Sbk2, Sbno1, Sbno2, Sc5d, Scaf1, Scaf11, Scai, Scamp2, Scamp3, Scamp4, Scamp5, Scarb1,
Scd1, Scfd1, Scfd2, Scg3, Schip1, Sclt1, Scly, Scn8a, Scnm1, Sco1, Scoc, Scp2, Scrib, Scrt1, Scyl2, Scyl3, Sdad1, Sdc4, Sdccag8, Sde2, Sdf2, Sdf2l1, Sdf4, Sdhaf2, Sdhaf3,
Sdhb, Sdhc, Sec11c, Sec13, Sec14l1, Sec14l2, Sec22b, Sec23b, Sec23ip, Sec24a, Sec31a, Sec31b, Sec61a1, Sec62, Sec63, Secisbp2, Secisbp2l, Sel1l, Selenok, Selenoo, Selenot, Selenow, Selplg, Sema3b, Sema4b,
Sema4d, Sema5b, Sema6a, Senp1, Senp2, Senp3, Senp6, Senp7, Senp8, Sephs1, Septin1, Septin2, Septin3, Septin7, Septin9, Serac1, Serbp1, Serf1, Serf2, Sergef, Serinc1, Serinc5, Serp1, Serpinb6a, Serpine1,
Serpini1, Sertad1, Sertad2, Sertad3, Sertm1, Sesn1, Sesn2, Set, Setd1a, Setd1b, Setd3, Setd5, Setd6, Setd7, Setmar, Sez6, Sf1, Sf3a1, Sf3a2, Sf3a3, Sf3b1, Sf3b2, Sf3b3, Sf3b4, Sfi1,
Sfmbt2, Sfn, Sfpq, Sfrp1, Sfrp2, Sfswap, Sfxn1, Sfxn5, Sgce, Sgf29, Sgip1, Sgk1, Sgms1, Sgo2b, Sgpl1, Sgsm1, Sgsm3, Sh2b1, Sh2b3, Sh2d3c, Sh2d6, Sh3bgrl2, Sh3bp1, Sh3bp5, Sh3bp5l,
Sh3gl1, Sh3glb1, Sh3rf1, Sh3rf3, Sh3tc1, Shank1, Shank3, Sharpin, Shb, Shc1, Shc2, Shc3, Shc4, Shcbp1l, Shd, Shisa3, Shisa9, Shkbp1, Shld1, Shld2, Shmt1, Shoc2, Shpk, Shprh, Shroom3,
Siah1a, Sidt1, Sigmar1, Sik1, Sik3, Sil1, Sim2, Sin3a, Sin3b, Sipa1l1, Sipa1l3, Sir2l1, Sirpa, Sirt1, Sirt2, Sirt4, Sirt6, Sirt7, Six1, Six2, Six5, Ska2, Skap2, Skic2, Skic3,
Skic8, Skil, Skor1, Skp1, Skp2, Slain2, Slbp, Slc10a7, Slc12a4, Slc12a6, Slc12a8, Slc15a4, Slc16a1, Slc16a10, Slc16a6, Slc16a9, Slc17a5, Slc18a1, Slc19a1, Slc19a2, Slc19a3, Slc1a2, Slc1a3, Slc1a4, Slc1a5,
Slc20a1, Slc22a21, Slc25a1, Slc25a11, Slc25a13, Slc25a15, Slc25a16, Slc25a19, Slc25a23, Slc25a25, Slc25a26, Slc25a27, Slc25a29, Slc25a3, Slc25a30, Slc25a34, Slc25a36, Slc25a39, Slc25a4, Slc25a40, Slc25a42, Slc25a44, Slc25a46, Slc25a51, Slc25a53,
Slc26a2, Slc26a6, Slc27a1, Slc27a2, Slc27a3, Slc27a4, Slc29a3, Slc29a4, Slc2a1, Slc2a3, Slc2a6, Slc30a1, Slc30a2, Slc30a3, Slc30a5, Slc31a1, Slc33a1, Slc35a2, Slc35a4, Slc35a5, Slc35b2, Slc35b4, Slc35d1, Slc35e1, Slc35e2,
Slc35f5, Slc35g1, Slc35g2, Slc37a3, Slc38a1, Slc38a10, Slc38a12, Slc38a2, Slc38a6, Slc38a7, Slc38a9, Slc39a1, Slc39a13, Slc39a14, Slc39a3, Slc39a4, Slc39a6, Slc39a7, Slc39a8, Slc39a9, Slc3a2, Slc40a1, Slc43a1, Slc43a2, Slc44a2,
Slc45a4, Slc46a3, Slc4a11, Slc4a1ap, Slc4a2, Slc4a5, Slc4a7, Slc52a3, Slc5a5, Slc5a6, Slc60a2c, Slc66a2, Slc66a3, Slc68a1, Slc68a2, Slc6a16, Slc6a17, Slc6a21, Slc6a4, Slc6a6, Slc6a7, Slc6a8, Slc71a2, Slc72a1, Slc75a1,
Slc7a2, Slc7a5, Slc7a6, Slc7a6os, Slc7a7, Slc8b1, Slc9a1, Slc9a3, Slc9a7, Slc9a8, Slc9d1, Slco4a1, Slco4c1, Slfn9, Slirp, Slk, Slmap, Slpi, Sltm, Slx1b, Slx4, Slx4ip, Slx9, Smad4, Smad5,
Smad7, Smarca4, Smarca5, Smarcad1, Smarcal1, Smarcb1, Smarcc1, Smarcc2, Smarcd1, Smarcd2, Smarce1, Smc3, Smc6, Smchd1, Smco1, Smcr8, Smdt1, Smg5, Smg6, Smg7, Smg8, Smim1, Smim10l1, Smim11, Smim12,
Smim13, Smim14, Smim19, Smim26, Smim30, Smim33, Smim40, Smim8, Smn1, Smndc1, Smo, Smoc1, Smox, Smpd2, Smpd3, Smpd4, Smpd5, Smtn, Smu1, Smyd4, Smyd5, Snai1, Snap23, Snap25, Snap29,
Snap47, Snap91, Snapc1, Snapc2, Snapc3, Snapc5, Snapin, Snd1, Snf8, Snhg16, Snip1, Snrnp27, Snrnp35, Snrnp70, Snrpb, Snrpb2, Snrpc, Snrpd1, Snrpd2, Snrpd3, Snrpe, Snrpg, Snrpn, Sntb2, Snupn,
Snurf, Snw1, Snx1, Snx10, Snx11, Snx12, Snx13, Snx14, Snx16, Snx17, Snx2, Snx21, Snx27, Snx3, Snx5, Snx8, Soat1, Socs2, Socs3, Socs4, Socs5, Sod1, Sod2, Son, Sord,
Sos1, Sos2, Sowahb, Sox1, Sox11, Sox12, Sox14, Sox15, Sox17, Sox30, Sox4, Sox5, Sox9, Sp1, Sp4, Sp5, Sp6, Spaca9, Spag16, Spag4, Spag7, Spag9, Spata1, Spata24, Spata2l,
Spata3, Spata31e2, Spata6, Spata7, Spats2, Spc24, Spc25, Spcs2, Spdye4b, Specc1, Spef1, Speg, Spg11, Spg7, Sphk1, Sphk2, Spin1, Spin4, Spink10, Spink2, Spint2, Spmap2l, Spns1, Spo11, Spon1,
Spout1, Spp1, Sppl2a, Sppl2b, Spred1, Spred2, Spred3, Sprn, Sprtn, Spry1, Spry2, Spry4, Spryd4, Spsb1, Spsb2, Spsb3, Sptan1, Sptb, Sptbn1, Sptbn4, Sptlc1, Sptssa, Sptssb, Spty2d1, Sra1,
Src, Srcap, Srcin1, Srd5a1, Srd5a2, Srebf2, Srek1ip1, Srf, Srfbp1, Srgap2, Srm, Srms, Srp19, Srp68, Srp72, Srpk1, Srpra, Srprb, Srr, Srrd, Srrm2, Srrm3, Srrm4, Srsf1, Srsf10,
Srsf11, Srsf2, Srsf3, Srsf5, Srsf6, Srsf7, Srsf9, Ss18, Ss18l2, Ssbp1, Ssbp3, Ssc4d, Ssh2, Ssmem1, Ssna1, Sspo, Ssr1, Ssr2, Ssr3, Sst, Sstr4, Ssu72, St13, St3gal2, St3gal5,
St6gal1, St6gal2, St6galnac3, St7l, St8sia3, Stac2, Stag1, Stag2, Stam2, Stard10, Stard13, Stard3nl, Stard6, Stard7, Stat3, Stat5b, Stau1, Stc2, Steap2, Stil, Stimate, Stk11, Stk11ip, Stk17b, Stk24,
Stk25, Stk31, Stk32a, Stk32b, Stk33, Stk35, Stk38, Stk38l, Stk40, Stmn1, Stoml1, Stoml2, Ston1, Strada, Stradb, Strbp, Strip1, Strn3, Stx11, Stx12, Stx16, Stx18, Stx4a, Stx6, Stxbp3,
Stxbp4, Styxl1, Sucla2, Suclg1, Suclg2, Suco, Suds3, Sufu, Sugct, Sugp1, Sugp2, Sugt1, Sulf1, Sult4a1, Sult5a1, Sumf1, Sumf2, Sumo1, Sumo2, Sumo3, Supt16, Supt20, Supt5, Supt7l, Supv3l1,
Surf1, Surf2, Susd4, Susd6, Suv39h2, Suz12, Svil, Svop, Swap70, Swt1, Syde2, Syf2, Syk, Sympk, Syn1, Syncrip, Syne1, Syne2, Syngr4, Synj1, Synj2, Synj2bp, Synm, Syp, Sys1,
Syt12, Syt13, Syt14, Syt3, Syt7, Syvn1, Szrd1, Szt2, T, Tab1, Tab2, Tab3, Tacc1, Tacc3, Taco1, Tada2a, Tada3, Taf10, Taf11, Taf12, Taf13, Taf1b, Taf1c, Taf1d, Taf3,
Taf4, Taf4b, Taf5, Taf5l, Taf6, Taf6l, Taf8, Taf9, Tafa3, Tafa4, Tagln2, Tagln3, Tal1, Tamm41, Tanc1, Tango6, Tank, Taok1, Taok2, Tap1, Tapbp, Tapt1, Tarbp1, Tarbp2, Tardbp,
Tars2, Tas1r1, Tasor2, Tatdn3, Tax1bp3, Tbc1d13, Tbc1d14, Tbc1d15, Tbc1d17, Tbc1d2, Tbc1d22a, Tbc1d22b, Tbc1d24, Tbc1d2b, Tbc1d31, Tbc1d4, Tbc1d7, Tbc1d8b, Tbc1d9, Tbca, Tbcc, Tbcd, Tbck, Tbk1, Tbkbp1,
Tbl1x, Tbl1xr1, Tbl3, Tbp, Tbpl1, Tbrg1, Tbrg4, Tbx1, Tbx20, Tbx3, Tbx4, Tbx6, Tc2n, Tcam1, Tcea3, Tceal8, Tceal9, Tceanc2, Tcerg1, Tcf12, Tcf15, Tcf20, Tcf4, Tcf7l2, Tcfl5,
Tchp, Tcirg1, Tcn2, Tcof1, Tcp1, Tcp11, Tcp11l1, Tcta, Tcte2, Tdg, Tdh, Tdp2, Tdrd1, Tdrd12, Tdrd3, Tdrd7, Tdrp, Tead2, Tec, Tecpr2, Teddm2, Tef, Telo2, Tenm3, Tent2,
Tent4b, Tep1, Tepsin, Terf2, Tesc, Tesk1, Tesk2, Tesmin, Tet2, Tex10, Tex14, Tex15, Tex19.1, Tfam, Tfap2c, Tfap4, Tfb2m, Tfcp2l1, Tfdp2, Tfeb, Tfip11, Tfpt, Tfrc, Tgfbr1, Tgfbr3,
Tgfbr3l, Tgfbrap1, Tgif1, Tgif2, Tgm1, Tgs1, Tha1, Thada, Thap1, Thap11, Thap2, Thap3, Thap4, Thbs3, Thg1l, Thnsl1, Thoc1, Thoc2l, Thoc3, Thoc6, Thop1, Thra, Thrap3, Thrb, Thtpa,
Thumpd1, Thy1, Thyn1, Tia1, Tial1, Ticrr, Timm10b, Timm13, Timm17a, Timm21, Timm22, Timm44, Timm50, Timm9, Timmdc1, Timp3, Timp4, Tinagl1, Tinf2, Tiparp, Tipin, Tiprl, Tjp2, Tlcd2, Tlcd3a,
Tle1, Tle4, Tle5, Tle6, Tlk2, Tll2, Tln1, Tm2d1, Tm2d2, Tm7sf3, Tm9sf2, Tm9sf4, Tma16, Tma7, Tmbim4, Tmbim6, Tmc5, Tmc8, Tmcc1, Tmcc2, Tmco1, Tmco6, Tmed10, Tmed2, Tmed5,
Tmed7, Tmed9, Tmem101, Tmem102, Tmem106b, Tmem107, Tmem108, Tmem11, Tmem115, Tmem120b, Tmem125, Tmem126a, Tmem126b, Tmem127, Tmem128, Tmem129, Tmem131, Tmem131l, Tmem132a, Tmem132e, Tmem138, Tmem143, Tmem147, Tmem14c, Tmem150a,
Tmem160, Tmem161a, Tmem164, Tmem167b, Tmem168, Tmem170b, Tmem175, Tmem178, Tmem179b, Tmem183a, Tmem192, Tmem198, Tmem198b, Tmem200b, Tmem203, Tmem204, Tmem205, Tmem208, Tmem209, Tmem214, Tmem217, Tmem222, Tmem223, Tmem230, Tmem234,
Tmem242, Tmem245, Tmem256, Tmem258, Tmem259, Tmem267, Tmem33, Tmem38b, Tmem39a, Tmem41b, Tmem43, Tmem44, Tmem52, Tmem54, Tmem59, Tmem63b, Tmem63c, Tmem68, Tmem69, Tmem70, Tmem74, Tmem79, Tmem80, Tmem87b, Tmem88,
Tmem9, Tmem94, Tmod3, Tmpo, Tmppe, Tmprss12, Tmt1a, Tmtc3, Tmtc4, Tmub1, Tmub2, Tnfaip1, Tnfaip6, Tnfrsf12a, Tnfrsf1a, Tnfrsf22, Tnfrsf8, Tnfsf9, Tnk1, Tnks, Tnks2, Tnnt1, Tnpo1, Tnpo3, Tnrc18,
Tnrc6c, Tns2, Tns3, Tob1, Tob2, Toe1, Togaram1, Tom1, Tom1l1, Tom1l2, Tomm20, Tomm20l, Tomm22, Tomm40, Tomm40l, Tomm6, Tomm7, Top1, Top1mt, Top3a, Top3b, Topors, Tor1a, Tor1aip1, Tor1aip2,
Tor1b, Tor2a, Tox4, Tpd52, Tpd52l2, Tpgs1, Tpi1, Tpm1, Tpm3, Tpm4, Tpmt, Tpp1, Tpp2, Tppp3, Tpr, Tprn, Tpst1, Tpst2, Tpt1, Tra2a, Tra2b, Trabd, Trabd2b, Tradd, Traf7,
Trak2, Trap1, Trappc13, Trappc14, Trappc2b, Trappc2l, Trappc3, Trappc4, Trappc6a, Trappc8, Trappc9, Trdmt1, Trex1, Trhde, Triap1, Trib1, Trib3, Trim13, Trim2, Trim23, Trim24, Trim25, Trim28, Trim3, Trim32,
Trim37, Trim39, Trim41, Trim45, Trim46, Trim47, Trim52, Trim6, Trim67, Trim7, Trim71, Trim8, Triobp, Trip11, Trip12, Trip4, Trir, Trit1, Trmo, Trmt1, Trmt10a, Trmt10b, Trmt10c, Trmt11, Trmt112,
Trmt13, Trmt1l, Trmt2a, Trmt44, Trmt5, Trmt61a, Trnp1, Trnt1, Tro, Troap, Trp53, Trp53bp1, Trp53i11, Trp53inp2, Trp53rka, Trp53rkb, Trp73, Trpc4ap, Trpm8, Trps1, Trrap, Trub1, Trub2, Tsacc, Tsc1,
Tsc2, Tsc22d1, Tsc22d2, Tsc22d4, Tsen34, Tsfm, Tsg101, Tsga10, Tshz3, Tsku, Tsnax, Tsnaxip1, Tspan14, Tspan17, Tspan2, Tspan33, Tspoap1, Tspyl2, Tspyl5, Tssc4, Tssk6, Tstd2, Ttbk2, Ttc1, Ttc13,
Ttc14, Ttc16, Ttc17, Ttc19, Ttc21a, Ttc21b, Ttc28, Ttc39d, Ttc4, Ttc41, Ttc5, Ttc9, Ttc9c, Tti1, Tti2, Ttll10, Ttll11, Ttll13, Ttll4, Ttll5, Ttpa, Tub, Tuba1a, Tuba1b, Tuba1c,
Tuba4a, Tubb2a, Tubb2b, Tubb4b, Tubb5, Tubd1, Tubg1, Tubgcp4, Tubgcp5, Tubgcp6, Tufm, Tulp1, Tulp2, Tulp3, Tulp4, Tunar, Tusc2, Tut1, Tut4, Tvp23a, Tvp23b, Twf1, Txlna, Txlng, Txndc12,
Txndc15, Txndc17, Txndc9, Txnip, Txnl1, Txnl4b, Txnrd2, Tyro3, Tysnd1, Tyw1, Tyw2, Tyw3, Tyw5, Tzmp1, U2af1, U2af1l4, U2af2, U2surp, Uaca, Uba1, Uba2, Uba3, Uba5, Uba52, Uba6,
Ubac1, Ubac2, Ubald1, Ubap1, Ubap2, Ubap2l, Ubb, Ubc, Ube2b, Ube2c, Ube2d3, Ube2e1, Ube2e3, Ube2f, Ube2g1, Ube2h, Ube2i, Ube2j2, Ube2k, Ube2l3, Ube2l6, Ube2n, Ube2q1, Ube2q2, Ube2r2,
Ube2s, Ube2v1, Ube2v2, Ube2w, Ube2z, Ube3a, Ube3b, Ube3c, Ube4a, Ube4b, Ubfd1, Ubiad1, Ubl3, Ubl7, Ubn1, Ubn2, Ubox5, Ubqln1, Ubqln2, Ubqln4, Ubr1, Ubr2, Ubr3, Ubr4, Ubr5,
Ubtd1, Ubxn1, Ubxn11, Ubxn2a, Ubxn2b, Ubxn4, Ubxn7, Ubxn8, Uchl1, Uchl5, Uck2, Uckl1, Ucp2, Uevld, Ufd1, Ufl1, Ufsp2, Ugt8a, Uhmk1, Uhrf2, Ulk2, Ulk4, Unc119b, Unc13a, Unc13d,
Unc50, Unc5a, Unc80, Unc93b1, Unk, Unkl, Upf1, Upf2, Upf3a, Upf3b, Upp1, Upp2, Uqcc1, Uqcc2, Uqcc4, Uqcr10, Uqcr11, Uqcrb, Uqcrc1, Uqcrc2, Uqcrfs1, Uqcrh, Uqcrq, Urb2, Urgcp,
Uri1, Urod, Uros, Usb1, Use1, Usf1, Usf2, Ush1g, Uso1, Usp10, Usp12, Usp13, Usp16, Usp19, Usp2, Usp20, Usp21, Usp22, Usp28, Usp29, Usp30, Usp31, Usp32, Usp34, Usp35,
Usp36, Usp37, Usp38, Usp40, Usp44, Usp46, Usp47, Usp48, Usp49, Usp5, Usp53, Usp6nl, Usp8, Usp9x, Uspl1, Utf1, Utp11, Utp14a, Utp14b, Utp15, Utp18, Utp20, Utp3, Utp4, Uvrag,
Vac14, Vamp1, Vamp2, Vamp4, Vamp8, Vangl1, Vangl2, Vapb, Vasp, Vax1, Vax2, Vcan, Vcf2, Vcpip1, Vdac1, Vdac2, Vdac3, Vegfb, Vegfc, Vezf1, Vezt, Vgf, Vgll4, Vhl, Vipas39,
Virma, Vkorc1, Vma12, Vma22, Vmac, Vpreb1a, Vps11, Vps13b, Vps13d, Vps16, Vps18, Vps25, Vps26b, Vps26c, Vps28, Vps29, Vps33a, Vps35l, Vps36, Vps37a, Vps37b, Vps41, Vps45, Vps50, Vps51,
Vps52, Vps72, Vps9d1, Vrk1, Vrk3, Vrtn, Vsig10, Vta1, Vti1a, Vti1b, Vwa2, Vwa3b, Vwa8, Wac, Wapl, Wars1, Wars2, Wasf1, Wasf2, Washc1, Washc2, Washc3, Washc4, Washc5, Wbp11,
Wbp1l, Wbp2, Wbp4, Wdcp, Wdfy1, Wdfy2, Wdfy3, Wdhd1, Wdpcp, Wdr1, Wdr12, Wdr18, Wdr25, Wdr26, Wdr3, Wdr31, Wdr33, Wdr36, Wdr37, Wdr4, Wdr41, Wdr43, Wdr45b, Wdr46, Wdr48,
Wdr53, Wdr59, Wdr5b, Wdr6, Wdr73, Wdr74, Wdr75, Wdr77, Wdr81, Wdr82, Wdr83, Wdr86, Wdr89, Wdr90, Wdr91, Wdr93, Wdtc1, Wfdc3, Whamm, Whr1, Whrn, Wipf2, Wiz, Wnk1, Wnk2,
Wnk4, Wnt11, Wnt3a, Wnt4, Wnt5a, Wnt5b, Wnt8a, Wrap53, Wrn, Wrnip1, Wsb1, Wsb2, Wscd1, Wtap, Wwc2, Wwox, Wwtr1, Xab2, Xbp1, Xkr4, Xkr6, Xndc1, Xntrpc, Xpc, Xpnpep3,
Xpo1, Xpo4, Xpo6, Xpo7, Xpot, Xrcc2, Xrcc3, Xrcc5, Xrcc6, Xrn2, Xrra1, Xtbd1, Xxylt1, Yae1d1, Yap1, Yars1, Yars2, Ybx1, Ybx2, Yeats4, Yif1a, Yif1b, Yipf2, Yipf3, Yipf6,
Yjefn3, Yju2, Ylpm1, Yme1l1, Ypel1, Ypel3, Ythdc1, Ythdf2, Ythdf3, Ywhab, Ywhae, Ywhag, Ywhah, Ywhaq, Ywhaz, Yy1, Yy2, Zap70, Zbed6, Zbtb1, Zbtb11, Zbtb12, Zbtb16, Zbtb17, Zbtb20,
Zbtb21, Zbtb22, Zbtb24, Zbtb25, Zbtb26, Zbtb35, Zbtb37, Zbtb38, Zbtb4, Zbtb40, Zbtb43, Zbtb45, Zbtb49, Zbtb6, Zbtb7a, Zbtb7b, Zbtb8a, Zbtb8b, Zbtb8os, Zc3h10, Zc3h11a, Zc3h13, Zc3h14, Zc3h15, Zc3h18,
Zc3h3, Zc3h4, Zc3h6, Zc3hc1, Zc4h2, Zcchc10, Zcchc14, Zcchc2, Zcchc24, Zcchc3, Zcchc4, Zcchc7, Zcchc8, Zcchc9, Zcwpw1, Zdbf2, Zdhhc14, Zdhhc16, Zdhhc17, Zdhhc2, Zdhhc3, Zdhhc4, Zdhhc6, Zdhhc8, Zer1,
Zfand1, Zfand2a, Zfand2b, Zfand5, Zfas1, Zfat, Zfc3h1, Zfhx2, Zfhx3, Zfp1, Zfp11, Zfp110, Zfp112, Zfp113, Zfp12, Zfp128, Zfp13, Zfp141, Zfp142, Zfp143, Zfp146, Zfp148, Zfp169, Zfp174, Zfp180,
Zfp182, Zfp184, Zfp189, Zfp2, Zfp202, Zfp207, Zfp219, Zfp235, Zfp239, Zfp24, Zfp248, Zfp251, Zfp26, Zfp260, Zfp263, Zfp266, Zfp276, Zfp277, Zfp28, Zfp280b, Zfp280d, Zfp282, Zfp286, Zfp292, Zfp296,
Zfp30, Zfp318, Zfp319, Zfp326, Zfp329, Zfp334, Zfp335, Zfp341, Zfp345, Zfp346, Zfp354a, Zfp354b, Zfp354c, Zfp358, Zfp36, Zfp367, Zfp369, Zfp36l1, Zfp36l2, Zfp37, Zfp383, Zfp384, Zfp385b, Zfp398, Zfp408,
Zfp410, Zfp414, Zfp418, Zfp420, Zfp422, Zfp423, Zfp426, Zfp428, Zfp444, Zfp446, Zfp451, Zfp454, Zfp457, Zfp46, Zfp462, Zfp467, Zfp472, Zfp473, Zfp503, Zfp507, Zfp51, Zfp512, Zfp512b, Zfp513, Zfp516,
Zfp518a, Zfp523, Zfp524, Zfp532, Zfp536, Zfp551, Zfp553, Zfp560, Zfp563, Zfp566, Zfp568, Zfp574, Zfp575, Zfp579, Zfp58, Zfp580, Zfp593, Zfp597, Zfp598, Zfp60, Zfp605, Zfp606, Zfp607b, Zfp608, Zfp609,
Zfp617, Zfp619, Zfp62, Zfp623, Zfp629, Zfp637, Zfp638, Zfp639, Zfp64, Zfp646, Zfp65, Zfp652, Zfp653, Zfp661, Zfp668, Zfp672, Zfp68, Zfp687, Zfp689, Zfp691, Zfp692, Zfp696, Zfp703, Zfp704, Zfp707,
Zfp710, Zfp712, Zfp715, Zfp729a, Zfp729b, Zfp738, Zfp74, Zfp740, Zfp747, Zfp747l1, Zfp748, Zfp750, Zfp759, Zfp763, Zfp764, Zfp764l1, Zfp768, Zfp771, Zfp777, Zfp784, Zfp787, Zfp788, Zfp790, Zfp799, Zfp81,
Zfp830, Zfp839, Zfp84, Zfp846, Zfp850, Zfp865, Zfp866, Zfp87, Zfp874a, Zfp874b, Zfp879, Zfp882, Zfp90, Zfp91, Zfp93, Zfp933, Zfp94, Zfp940, Zfp941, Zfp949, Zfp952, Zfp954, Zfp961, Zfp989, Zfpl1,
Zfyve1, Zfyve19, Zfyve21, Zfyve26, Zfyve27, Zgpat, Zgrf1, Zhx1, Zhx2, Zic1, Zic3, Zik1, Zim1, Zkscan3, Zkscan5, Zkscan8, Zmat5, Zmiz1, Zmiz2, Zmpste24, Zmym1, Zmym2, Zmym3, Zmym5, Zmym6,
Zmynd11, Zmynd12, Zmynd19, Zmynd8, Znfx1, Zng1, Znhit1, Znhit2, Znhit6, Znrd2, Znrf1, Znrf3, Zp3, Zranb1, Zranb2, Zranb3, Zrsr2-ps1, Zscan2, Zscan20, Zscan21, Zscan22, Zscan25, Zscan26, Zscan29, Zswim1,
Zswim3, Zswim5, Zswim6, Zswim7, Zswim8, Zswim9, Zw10, Zwilch, Zzef1, Zzz3
